Organism: Homo sapiens
Source: Harmonizome dataset HMDB Metabolites of Enzymes
Set type: metabolite
Association: protein-metabolite associations by manual literature curation
Measurement: association by literature curation

Genes (34):
LIPE, MGLL, CEL, PLB1, LIPC, DGAT2, LIPG, APOE, CPT2, SLC27A1, PNPLA3, PNLIPRP2, LIPF, P4HB, MTTP, PNPLA4, APOC3, MOGAT2, PNLIP, CD36, APOA5, LIPA, MOGAT1, PNLIPRP1, APOA4,
DGAT1, CPT1B, APOA1, LPL, CPT1A, CES1, CETP, MOGAT3, APOB

Gene set: TG(20:3(5Z,8Z,11Z)/24:1(15Z)/20:4(8Z,11Z,14Z,17Z))
Link: http://www.hmdb.ca/metabolites/HMDB51134
